Organism: Homo sapiens
Source: Harmonizome dataset GeneRIF Biological Term Annotations
Set type: biological term
Association: gene-biological term associations from literature-supported statements describing functions of genes
Measurement: association by literature curation

Genes (7):
MAPK8, ESR1, NFKB1, SNAI1, AR, LEP, TWIST1

Set: hormoneresistant
